regulation of RNA metabolic process
Aspergillus nidulans FGSC A4, Gene Ontology annotations

Any process that modulates the frequency, rate or extent of the chemical reactions and pathways involving RNA.

Identifier: GO:0051252
Synonyms: regulation of RNA metabolism
Parent terms: is a regulation of nucleobase-containing compound metabolic process; is a regulation of macromolecule metabolic process
Regulates: regulates RNA metabolic process
Child terms with annotated genes: regulation of RNA stability (29); negative regulation of RNA metabolic process (61); positive regulation of RNA metabolic process (274); regulation of mRNA metabolic process (43); regulation of tRNA metabolic process (1); regulation of rRNA processing (5); regulation of RNA biosynthetic process (679)
Aspect: biological process
Further genes annotated only to more specific terms: 720
Evidence codes: IEA electronic annotation

Genes annotated directly (1):
- ANIA_07480 (putative differentiation regulator (Nrd1)): involved in, IEA
